Transcription factor: Gmeb2 (glucocorticoid modulatory element binding protein 2)
Species: Mus musculus
Database: DoRothEA, low-confidence levels D and E
Confidence scale: A (highest, curated) to E (lowest, predicted from motifs or co-expression)

Confidence E, positive mode of regulation (629):
A3galt2, Aar2, Abcc4, Abcf3, Abhd11, Abhd16a, Abi3bp, Abl1, Acod1, Acox2, Acrbp, Adam15, Adcy6, Adipor2, Adnp2, Aen, Afp, Ago2, Ahi1, Aifm2, Ajuba, Ak4, Akap8, Aktip, Amph,
Ank3, Ankle2, Ankrd54, Ankrd9, Ap3d1, Ap5s1, Ap5z1, Arfgap1, Arfip2, Arhgef28, Armc5, Asb6, Aspscr1, Atg13, Atg2a, Atg4b, Atn1, Atp11b, Atp13a1, Atp6v0a1, AU040320, Aup1, Avil, Axin1, B3gat3,
Bag6, Bahd1, Banp, Bap1, Baz2b, Bcar1, Bcl6, Bco2, Bcr, Bet1l, Bicra, Bin3, Bltp1, Brd1, Brd2, Brd4, Brpf1, Bzw2, Cactin, Calhm5, Capn15, Caskin2, Ccar2, Ccdc120, Ccdc171,
Ccdc54, Ccdc85c, Ccdc9, Cd2bp2, Cd40lg, Cdc34, Cdc34b, Cdc42se1, Cdk11b, Cdk9, Cdkn2aip, Ceacam19, Cenpb, Cep170b, Cga, Chd1, Chd2, Chd8, Cherp, Chfr, Chi3l1, Chst3, Cic, Clasrp, Clcf1,
Clcn7, Cnga4, Cnot9, Cnst, Cntf, Cpsf4, Cpsf7, Crocc, Crtc2, Csnk1d, Csnk1e, Csnk1g2, Ctc1, Ctdp1, Ctu2, Cwc25, Cxcl17, D5Ertd579e, Dab2ip, Dagla, Dapk3, Dazap1, Dcaf4, Dcp1a, Ddx23,
Ddx27, Ddx51, Ddx56, Ddx59, Ddx6, Decr1, Dgka, Dgkd, Dgkq, Dhx30, Dhx34, Dhx37, Dlgap4, Dnajc2, Dnm3, Dnmt1, Dot1l, Dph1, Dpm1, Dpp8, Drc4, Dsc2, Dse, Dstn, Dus1l,
Dus3l, Dvl1, Dync1h1, E2f4, E4f1, Edc3, Edc4, Eef2, Egf, Egln2, Ehmt1, Eif1, Eif2b3, Eif2b4, Eif2b5, Eif3b, Eif3h, Eif5a, Elk1, Ell, Emcn, Emd, Eogt, Epop, Exoc6b,
F8, Faf2, Fam120a, Fam193a, Fam219a, Fam98a, Fbrs, Fbrsl1, Fbxl12, Fbxw11, Fez2, Fhip1b, Fhip2b, Fkbp6, Flot1, Fmo1, Folh1, Foxk1, Foxk2, Frmd8, Furin, G6pc1, Gabpb2, Gak, Galnt13,
Gatad2a, Gatd1, Gcn1, Gdf9, Gga3, Gigyf1, Gmeb1, Golga5, Gosr1, Gpat4, Gps2, Gramd1a, Grip2, Grk2, Gtf2e2, Gtpbp1, Gtpbp2, Gtpbp6, Gulp1, H2ac20, H2bc14, H3c10, Habp2, Hadhb, Hcfc1,
Hdac4, Heatr5b, Helz2, Hgs, Hic2, Hira, Hnrnpm, Homer2, Hps4, Hps6, Hsf1, Iba57, Ifrd2, Igf2, Il19, Il1r2, Il20, Il2ra, Il6st, Ilkap, Immt, Inpp1, Ints1, Ints11, Ints15,
Ipo8, Irgq, Ist1, Jarid2, Jmjd6, Kat8, Kbtbd12, Kdm2a, Kdm4b, Kdm6b, Khnyn, Khsrp, Klc2, Klhdc4, Klhl36, Kmt2b, Kxd1, L3mbtl2, Lama5, Layn, Lemd2, Lias, Lig4, Lin37, Lmnb1,
Lrp12, Lrrc41, Lrrc7, Lrrc74a, Mafg, Map1s, Map2k7, Map3k6, Map3k7, Mapk10, Mapk8, Mapkapk2, Mbd1, Mcl1, Mcm5, Mcts1, Med15, Mest, Mfsd12, Mgat1, Mgrn1, Mknk2, Mllt1, Mlxip, Mnt,
Mocs3, Mpdz, Mrgprd, Mroh1, Mrpl21, Mrpl28, Mrpl45, Mta1, Mtch1, Mturn, Mybphl, Mynn, Myo9b, Nab2, Nadsyn1, Nat9, Naxd, Ncaph2, Nckap1, Ncln, Ncoa5, Ncoa7, Ncor2, Ndfip1, Nectin4,
Nedd4l, Nelfa, Ngdn, Noc2l, Nphp4, Nploc4, Nr1h2, Nsmf, Nup85, Ogfr, Or2l5, Or52n2, Or52n2b, Or52n2c, Or7a36, Or7a38, Or7a40, Or7a42, Osbp, Oscp1, Oser1, Otor, Pabpc4, Pacrg, Pcif1,
Pcnx3, Pcsk1, Pdlim5, Pdxk, Pelp1, Per1, Per2, Phc2, Phex, Phf10, Phrf1, Pik3c2a, Pip4p1, Pip5k1c, Pkm, Plaat5, Plagl1, Plekhm1, Plekhm2, Plk3, Pls3, Plscr1, Plscr1l1, Plscr2, Pm20d2,
Pmpca, Pofut2, Poglut3, Polb, Poldip3, Poln, Polr1c, Polr3e, Polrmt, Pom121, Ppan, Ppard, Ppp1r12c, Ppp1r37, Ppp2r2d, Ppp6r2, Pros1, Prpf40a, Prr14, Prrc2a, Prrc2b, Ptbp1, Ptcd1, Ptk2, Ptpn1,
Ptprd, Pus1, Qrfpr, Qrfprl, Qsox2, Qtrt2, R3hdm2, R3hdm4, Rab9, Rabl6, Ralgds, Ranbp3, Raver1, Rbbp6, Rbck1, Rbfox1, Rbm10, Rbm14, Rbm26, Rbmy, Reg3a, Reg3b, Reg3d, Reg3g, Rela,
Resf1, Rexo1, Rfc2, Rfng, Rims2, Riok3, Rnf114, Rnf126, Rnf144a, Rnf4, Rnps1, Rpgr, Rpl21, Rpl23, Rpl9-ps1, Rps3, Rrp1, Rrp12, Rsad1, Rsf1, Rtkn2, Rubcn, Safb, Samd4b, Sap30bp,
Sbf1, Sbno2, Scaf1, Scn2a, Scn3a, Sco2, Scp2, Scrn1, Sdhaf1, Sec16a, Seh1l, Sel1l, Senp3, Senp8, Serp1, Sf1, Sf3a2, Sgsh, Sgta, Sh3bgrl, Sh3tc1, Sirt6, Sirt7, Slc12a7, Slc25a28,
Slc25a37, Slc26a3, Slc35b4, Slc5a6, Slc66a2, Slc75a1, Slc9a8, Slu7, Smap2, Smg5, Smpd4, Smurf1, Smyd4, Smyd5, Snapc4, Snip1, Sox5, Sp3, Spata2, Spata2l, Spdya, Spink10, Spink11, Spinkl, Spout1,
Srsf7, Stam, Stk25, Stk33, Stk35, Stk40, Strbp, Strn4, Stx4a, Styk1, Suclg2, Supt5, Supv3l1, Surf6, Svep1, Syvn1, Tbccd1, Tcf25, Tcf4, Tcl1b1, Tcl1b2, Tcl1b3, Tcl1b4, Tcl1b5, Tent4a,
Tfam, Thoc6, Thtpa, Ticrr, Timm44, Tiparp, Tjap1, Tjp2, Tlnrd1, Tmem150a, Tmem184b, Tmem67, Tmem86b, Tmem9, Tmem94, Tnip2, Tnrc18, Tns4, Toe1, Topors, Tpd52l2, Trabd, Trappc4, Trim16, Trim28,
Trim39, Trim50, Trmt1, Trpa1, Tspyl4, Tssc4, Ttc3, Ttc32, Txlna, Txlng, Ubald1, Ubald2, Ubap1, Ube2j2, Ube2o, Ulk1, Umad1, Upf1, Urgcp, Urm1, Usp20, Usp22, Usp25, Usp29, Usp36,
Usp42, Usp48, Usp7, Vps37b, Vps37c, Vps4a, Vps51, Wars1, Wbp2, Wdr13, Wdr37, Wdr5, Wdr74, Whamm, Whr1, Wiz, Xab2, Xpc, Yif1b, Yju2, Yju2b, Ythdf1, Zbtb17, Zbtb35, Zc3h18,
Zc3h3, Zc3h7b, Zcchc3, Zdhhc23, Zfp110, Zfp263, Zfp296, Zfp316, Zfp317, Zfp324, Zfp335, Zfp369, Zfp395, Zfp408, Zfp446, Zfp449, Zfp521, Zfp579, Zfp598, Zfp628, Zfp653, Zfp672, Zfp746, Zfp78, Zfp787,
Zfp839, Zfyve27, Zgpat, Zkscan14
